GO term: tRNA (guanine(18)-2'-O-ribose)-methyltransferase activity
Species: Dictyostelium discoideum
Database: Gene Ontology annotations
Description: Catalysis of the reaction: S-adenosyl-L-methionine + guanosine 18 in tRNA= S-adenosyl-L-homocysteine + 2'-O-methylguanosine 18 in tRNA + H+.
Identifier: GO:0141100
Synonyms: tRNA (guanine(18)-2'-O-)-methyltransferase activity; tRNA (guanosine(18)-2'-O)-methyltransferase activity
Parent terms: is a tRNA (guanine) methyltransferase activity
Aspect: molecular function
Evidence codes: IEA electronic annotation

Genes annotated directly (2):
- DDB_G0285499 (hypothetical protein): enables, IEA
- DG2033 (tRNA/rRNA methyltransferase SpoU family protein): enables, IEA
